Set: TG(18:3(6Z,9Z,12Z)/22:5(7Z,10Z,13Z,16Z,19Z)/22:5(7Z,10Z,13Z,16Z,19Z))
Species: Homo sapiens
Database: Harmonizome dataset HMDB Metabolites of Enzymes
Link: http://www.hmdb.ca/metabolites/HMDB53234
Set type: metabolite
Association: protein-metabolite associations by manual literature curation
Measurement: association by literature curation

Genes (34):
LIPE, PNPLA3, MOGAT3, MOGAT1, MOGAT2, CPT1A, MTTP, LIPC, CEL, LIPA, CES1, PNLIPRP1, APOB, CPT1B, APOE, DGAT1, LIPF, APOA1, P4HB, APOC3, CD36, PNLIP, APOA5, CPT2, SLC27A1,
APOA4, CETP, PLB1, MGLL, LIPG, PNLIPRP2, DGAT2, PNPLA4, LPL
